Organism: Homo sapiens
Source: Harmonizome dataset Reactome Pathways 2014
Set type: pathway

Genes (95):
AGER, APP, ATF1, ATF2, BTK, CD14, CD36, CDK1, CHUK, CREB1, DHX9, DUSP3, DUSP4, DUSP6, DUSP7, ECSIT, ELK1, FOS, HMGB1, IKBKB, IKBKG, IL6, IL6R, IL6ST, IRAK1,
IRAK2, IRAK3, IRAK4, JAK1, JAK2, JUN, LY96, MAP2K1, MAP2K2, MAP2K3, MAP2K4, MAP2K6, MAP2K7, MAP3K1, MAP3K7, MAPK1, MAPK10, MAPK11, MAPK14, MAPK3, MAPK7, MAPK8, MAPK9, MAPKAPK2, MAPKAPK3,
MEF2A, MEF2C, MYD88, NFKB1, NFKB2, NFKBIA, NFKBIB, NOD1, NOD2, PELI1, PELI2, PELI3, PPP2CA, PPP2CB, PPP2R1A, PPP2R1B, PPP2R5D, PTPN11, RELA, RIPK2, RPS27A, RPS6KA1, RPS6KA2, RPS6KA3, RPS6KA5,
S100A12, S100B, SAA1, SIGIRR, SOCS1, TAB1, TAB2, TAB3, TIRAP, TLR1, TLR2, TLR4, TLR6, TRAF6, TYK2, UBA52, UBB, UBC, UBE2N, UBE2V1

Gene list: Toll Like Receptor 2 (TLR2) Cascade
Link: http://www.reactome.org/PathwayBrowser/#/R-HSA-181438
